Organism: Macaca mulatta
Source: Gene Ontology annotations
Aspect: molecular function
Evidence codes: IBA biological aspect of ancestor; IEA electronic annotation

Genes annotated directly (7):
- PFKFB2 (6-phosphofructo-2-kinase/fructose-2,6-biphosphatase 2): enables, IEA; IBA
- PFKFB3 (6-phosphofructo-2-kinase/fructose-2,6-biphosphatase 3): enables, IEA; IBA
- PFKFB1 (6-phosphofructo-2-kinase/fructose-2,6-biphosphatase 1): enables, IBA; IEA
- CCND2 (cyclin D2): enables, IEA
- TIGAR (TP53 induced glycolysis regulatory phosphatase): enables, IEA
- C12orf5: enables, IBA; IEA
- PFKFB4 (6-phosphofructo-2-kinase/fructose-2,6-biphosphatase 4): enables, IEA; IBA

GO term: fructose-2,6-bisphosphate 2-phosphatase activity
Catalysis of the reaction: D-fructose 2,6-bisphosphate + H2O = D-fructose-6-phosphate + phosphate.
Identifier: GO:0004331
Parent terms: is a sugar-phosphatase activity
